# ZNF471 (zinc finger protein 471)

Organism: Homo sapiens
Source: ChEA3 tissue library, endocrine glands
Content: genes co-expressed with the factor in samples of this tissue

Co-expressed genes (300):
ERVW-1, NOPCHAP1, TIGD1, FBXO15, B4GALNT2, RP11-124L9.2, UTRN, KIAA0825, CFLAR, CHD6, ALMS1, CPLANE1, RP11-317B17.4, BIRC6, BLTP1, BAZ2B, VPS13C, STK33, ADGB, CTD-2553L13.7, VPS13D, HERC1, SPTLC3, SETX, PCM1,
ADAM32, MYO9A, UBE2CP1, DDHD1, BPTF, ARID1B, MACF1, ATP9B, TNRC6B, RP11-98J23.1, MKRN5P, SYNE2, HTR1DP1, FAM228B, LCLAT1, AKR1B15, NDUFA3P2, USP34, AC124312.1, FCRL5, RALGAPA2, AP000769.1, RP11-320P11.1, SHPRH, YBX1P3,
FRK, MYCBP2, ALPK1, RP11-848G14.5, RP11-106E7.1, ZNF91, SPG11, DMXL1, NMNAT1P1, GOLGB1, MTR, HLA-DPB2, CCDC122, CFAP69, MDN1, AC003989.4, APOL4, INTU, EFHC1, AKAP13, GAPDHP39, SZT2, AC104058.1, CUBN, MTRFR,
MON2, KMT2C, HECTD4, RPAP2, PATJ, FER, PHB1P6, SMAD2, SLC2A3P2, RPL17P17, ZNF772, N4BP2L2, NCOR1, BMP2KL, RP11-95J11.1, LRBA, RANBP2, RABGAP1L, RP11-220I1.4, ZSCAN30, ZNF621, AC003989.3, PPP1R8P1, NKTR, RP1-3E10.2,
KYNU, RPS26P21, RAB11FIP1P1, KIAA1328, NDUFB4P6, DNAH7, ZC3H11D, DNM1P47, ZNF354B, AC008072.1, FSIP2, OTUD4P1, THADA, SLC22A25, SMG1P1, CAPS2, CYP3A5, ANKRD36, PHB1P2, RREB1, N4BP2, HECTD1, ANKRD36B, CRYBG3, ATXN3,
RP11-289A15.1, RALGAPA1, DDX10P1, HERC2, ATP1B1P1, RP4-620E11.4, EFCAB6, ZBTB20, NF1, CEP128, CEP192, ATXN1, EVI5, KDM4C, CCDC125, RUFY3, UBN2, ERCC6, ALDH7A1P1, RP11-1264N5.1, NR3C2, RP11-477L16.2, AC006994.1, RPL21P23, U51561.1,
NSD1, DOP1A, RPL12P20, MYORG, KIAA1671, HDAC1P2, RP13-36G14.3, CHD7, RP11-342L8.2, NRSN1, DOCK1, WDR7, RAPGEF2, RP3-388M5.8, NIPBL, RP11-73E6.2, ACOT11, CLN5, SORL1, CYP51A1P3, PHF3, FGD6, AC007312.3, CHCHD4P5, ZNF37A,
SLC5A3, MAGI1, UNC80, ZNF814, CAPN7, REL, CDK13, ANKRD30BL, RP5-1041C10.3, CCDC169, MDM4, DUXB, CCDC7, INO80D, CCNL2P1, RP11-403I13.10, SMG1P5, OMG, DICER1, NBEAL1, AC005042.2, POLR3DP1, MYO5C, SETBP1, CTC-470E21.1,
DCDC2B, RP11-73M18.11, FAT4, CLASP1, GCNT1P1, POTEC, SNRPGP18, SASH1, PPEF2, DOCK5, SCAF11, RP1-76C18.1, KMT2A, RP11-17E4.1, FNTA, RP11-114N19.5, RP11-655B23.1, RP11-822E23.6, RP11-201O14.2, RP11-9J18.1, AFF1, SMG1P3, RP11-677M14.6, CCDC144A, DOCK11,
ODF2L, BBS9, DNAH6, ZNF483, ZNF859P, PBX1, HLA-DQA1, FOCAD, MAGI3, BRD10, DENND4C, LRRC37A2, RP11-528A10.2, ZNF460, CLDN20, RP11-277I20.2, RP11-749H20.3, ANKRD20A19P, LRIG3, BCAS3, RIMBP3, HINT2P1, VPS8, AFDN, CTD-2339M3.1,
SPATA6L, BRWD1, PRSS48, HYDIN, ITSN2, ARAP2, DYNAP, DDX3P1, TRDMT1, FCF1P5, GLG1, NANOGP4, NFIA, RP11-117N2.2, CHD9, IFNK, RP11-731D1.1, ULK4, UBR2, FGF13, ANKAR, ARHGAP31, PBRM1, RP11-162G10.1, ZNF407,
PARP14, RPL17P3, AC007790.4, ATM, NEBL, RPL23AP40, CCSER1, AC007679.4, COX5BP3, RP11-532F6.2, TULP4, METTL21AP1, RP11-174F8.1, MCTP2, NBAS, ZNF480, GOLGA3, IQCF3, ITGA9, DDX18P5, LRRC37A4P, TRMT9B, GTF2IRD2B, RP11-384A12.1, ATP6V0E1P1
